Gene set: Retinopathy of prematurity
Species: Homo sapiens
Database: Enrichr library Rare Diseases AutoRIF ARCHS4 Predictions
Set type: genes associated with a disease
Resource: https://amp.pharm.mssm.edu/geneshot/

Genes (200):
INF2, TSPAN4, CAPNS1, TJP2, PICALM, SRC, MYO9B, NUCB1, NFE2L1, TNFRSF1A, ZC3H12A, HSPG2, ITGB1, ZYX, PDGFB, NECTIN2, COL4A2, PPP1R12C, LAMB1, TGOLN2, LAMP1, CHMP4B, PIM3, MCAM, SLC38A10,
NAGLU, PLEKHM2, ACTN4, AKT1S1, NID1, ENG, FLII, ERF, SLC4A2, SIRPA, TTYH3, PLAUR, BCL3, EMP1, CLCN7, LTBP2, RNF19B, RAB35, ICAM1, ZC3H7B, MGAT1, TICAM1, TMBIM1, ABCD1, SURF4,
NDST1, SELENON, TGFBR2, EHD1, SPHK1, MMP19, SPSB1, MAPKAPK2, ADAM9, B4GALT5, CLIC4, CDC42BPB, TFE3, RRAS, ATP13A3, WDR1, FOSL2, CD93, KIF1C, PXDC1, GRINA, DAPK3, RAB11FIP5, SORBS3, ACTN1,
ANAPC2, TNIP1, DRAM1, SOCS3, SQSTM1, PLOD1, GNAI2, EHD4, ARHGAP31, TLN1, FCGRT, PNPLA6, SNX9, BCAR1, NCOR2, CDH5, AMPD3, PALM2AKAP2, LASP1, GNS, IL13RA1, NIBAN2, MGAT4B, LAMB2, SLC39A13,
GRN, EHD2, ECE1, TAOK2, PVR, MVP, GANAB, SDF4, TPM4, SNX33, P4HB, ARHGEF2, MYH9, CAVIN1, MYOF, RHOC, MINK1, LMNA, ABCC1, SLC39A7, TMEM63B, RAPGEF1, TMEM127, WDR81, GAK,
STOM, LRP10, NFKB2, IER3, CRTAP, ANXA11, CHPF2, IGF2R, LRP1, ISY1-RAB43, CD81, CNOT12, CRIM1, TPCN1, SZRD1, SLC12A4, PPARD, PACSIN2, TNS1, MYO1C, SCAF1, TBC1D9B, JCAD, MMP14, MAFK,
APH1A, ZDHHC5, RAB5C, FLNA, LAMC1, PIEZO1, AKT1, MAFG, PSAP, FURIN, FNDC3B, ARHGEF11, HDLBP, TBC1D2B, PDCD1LG2, ITGB5, INPPL1, GAA, CTSZ, SBNO2, TOM1, GRAMD1A, ACVRL1, MAN2B1, APLP2,
TRIP10, UPF1, CYFIP1, OGFR, SEC61A1, RRBP1, MOGS, ANO6, PLXND1, SUPT6H, PHRF1, H6PD, PLXNB2, ANXA5, CLPTM1, TRIM25, METRNL, TNS3, CD151, DNM2, EPAS1, PFKFB3, CD68, TIMP2, CEBPB
